# PD033608

Organism: Homo sapiens
Source: Probes & Drugs

Targets (5):
- DRD1 (dopamine receptor D1): biochemical pActivity 8.75
- DRD2 (dopamine receptor D2): biochemical pActivity 8.75
- DRD3 (dopamine receptor D3): biochemical pActivity 8.75
- DRD4 (dopamine receptor D4): biochemical pActivity 8.75
- DRD5 (dopamine receptor D5): biochemical pActivity 8.75
